Organism: Mus musculus (genes given as human orthologs)
Source: Harmonizome dataset MPO Gene-Phenotype Associations
Set type: phenotype
Association: gene-phenotype associations from phenotyping studies of knockout mice
Measurement: association by various assays depending on phenotype

Genes (66):
CLCN3 SHANK1 ATP1A3 CACNG8 NCAM1 LRP8 SLC1A2 NEUROD1 ARPC3 DCX ZBTB18 TUBA1A C1QA CSF1 CLSTN3 SMARCAL1 KCNJ6 KLK8 LMX1A USP14 CTNND1 TRIB2 EPG5 POU1F1 DUSP3
SYNGAP1 APC2 CDK5 PAFAH1B1 EHMT1 CTNNA2 NDEL1 LMNB2 FUS KALRN FMR1 PPP1R9B CPEB3 RELN PSAP FYN CDK5R1 YWHAE PURA STAM AGT SYN1 CRMP1 DLG4 EIF4EBP2
ABI2 LYST NR4A3 KLF7 CLN3 DPYSL4 HDAC2 MAPT TNR CD81 KIF2A EFNA3 GIT2 DAB1 ISLR2 BRD7

Gene set: abnormal hippocampus layer morphology
any structural anomaly of the layers of the laminar structure of the hippocampus (Mammalian Phenotype Ontology, MP_0000813)
Link: http://www.informatics.jax.org/searches/Phat.cgi?id=MP:0000813
